Organism: Homo sapiens
Source: ChEA3 tissue library, lung
Content: genes co-expressed with the factor in samples of this tissue

Co-expressed genes (300):
TRAJ46, SEPTIN14P2, TRMT112P3, RP11-419M24.4, RP11-158L12.2, RPL12P43, RPL38P3, SUB1P4, OR1R1, TRAJ8, RPL21P103, RP11-807C20.2, RPL36AP55, PFN1P12, RP11-361F15.5, RPL23AP16, RPL23AP50, RP11-739N20.3, CTC-471J1.10, TRAJ42, SRD5A3P1, RPL35AP21, RP3-468K18.5, RPS7P8, SNRPCP8,
CTC-559E9.13, AC104843.3, RP11-641C17.3, AL109927.1, RP11-468H14.1, PGAM1P4, RP11-299J3.6, FSBP, AC078899.3, TRAJ45, TRDJ4, RP11-241I20.4, AC007881.4, RPL23AP95, RPL5P17, RP11-700P18.1, SLC25A1P1, RP11-460N20.7, DUSP5P2, CTA-85E5.6, SHC1P1, RP11-159H3.1, SPHAR, TRAJ43, ELP3,
ZKSCAN4, AP5M1, RP11-395P16.1, TUBB3P1, CTB-147C22.3, CTD-2248H3.1, CLPX, RBPJP2, NOP56P3, RPS2P2, TRAJ44, RP3-467N11.2, RSL24D1, RP11-24M17.3, RPS15AP38, RPL7AP4, RP11-331N16.1, CHMP7, SMCO2, TRAJ47, FRG1GP, SYNGR3, PIGO, AC243756.1, RP11-641C17.1,
ZNF263, CTC-554D6.1, KRT18P62, GYG1P1, RP11-40A7.2, AC069257.6, RP11-529G21.3, CCR7, VDAC1P6, PFKFB4, AC079807.3, RPS3AP29, RP11-707G14.8, C1orf105, ELMOD2, INTS2, PARP4P2, LDHBP2, TRAJ54, HNRNPKP2, AP2B1, DHX40, SMAD3, NPM1P10, PPIAL4E,
TRAJ49, PCDHA3, EIF4B, RP11-3J10.7, PSMA4, INTS14, CDC23, BTF3P2, CRYZ, ZNF807P, TRBJ1-4, GGT8P, RPL7AP57, DIPK1C, TSTD2, TNRC18P2, EIF3E, RP11-274J15.2, AC027612.4, TRAV8-5, RP11-58A11.2, ZBTB6, RNMT, TLE1P1, RAD1P1,
SMARCAD1, RP11-526D8.11, EIF2S3, RP11-435F13.2, EIF1P4, RP11-288C17.1, RP11-79P5.10, RPL4, CRNKL1, COG3, ZNF770, ZCCHC3, CA11, AC021016.7, PLRG1, ADH5, CSNK2A1, KIT, RNF20, ATAD1, MAEL, GAPDHP75, METTL14, PRKAG1, BBS4,
TRIM32, PCDHGA2, PSMD5, TUT1, PAGE5, MFSD8, ASB7, CDK7P1, COPS2, LANCL1, MBTPS1, GLP2R, IBTK, NPM1P17, RPS3AP39, ZNF623, XPO7, RPSAP45, TPT1P9, ZNF222, HOMER2P1, PLEKHA3P1, RP11-522B15.6, TRBJ2-7, RP11-1252D15.1,
AC007279.2, AF186192.5, TMEM81, KCNK17, HTR2C, DCAF7, AC005786.3, HARS2, FBXO38, FMR1NB, PRRC1, ZBED8L, ZNF436, ARPP19, AP3M1, AP3S2, LDAH, AC009414.1, HPS6, SIN3A, PCDHA2, SNX18P24, HADHA, EEF1G, RP11-480I12.2,
SEPSECS, PARP16, SGCE, HMGB1P17, FAM199X, C1QL3, CTD-2033A16.2, CCAR2, TRBJ2-1, RP11-344L21.1, PPIAP16, PARP4P1, RP11-589M2.1, CTD-2501B8.5, NIF3L1, TVP23C-CDRT4, WDR48, NXF2, TOP2B, TCF12, RP11-167P23.4, OR51B4, ZSCAN21, RP1-102E24.1, ZEB2P1,
IL23R, GAPDHP27, ETAA1, GTF2IP6, AC018696.1, POLR3D, SRP68, IREB2, RP4-612B18.1, DDX23, RP11-490K7.1, TMEM135, PRSS44P, ANP32A, NCOA3, EXOC7, ZNF609, MAGEA8, UFM1, RSPO3, TP53BP1, CCT7, ZNF181, MRFAP1L1, CTD-2535L24.2,
RP11-21I4.3, BFSP1, TRBJ1-5, TRBJ2-3, CHCHD2P8, FEM1B, SMN2, H2AZP1, MLH1, LIG4, FOXR2, TMED2, CTC-281F24.2, ACTG1P11, ACTG1P2, RPSAP74, RPL31P28, RP11-344E13.1, CYB5B, TRDJ3, SF3B3, TRGV9, RPL23AP89, ZNF146, RP5-827C21.1,
SNRPB2, ELOBP2, SMG8, FXYD7, PABIR1, RP11-754I20.1, ZBTB39, RP11-88I21.1, NOL11, TNFRSF10B, SNX5, MORF4L1, TPM3P8, VEZT, PCDHB15, PCDHB6, MTHFSD, EIF3L, ZNF248, DDB1, UGDH, APOOP2, RPS3A, RPL7A, CASP5

Transcription factor: HMG20A (high mobility group 20A)
